Organism: Homo sapiens
Source: Enrichr library lncHUB lncRNA Co-Expression
Set type: genes whose expression correlates most with the named gene across public RNA-seq samples
Resource: https://amp.pharm.mssm.edu/lnchub/

Genes (100):
SALL4 HELLS NANOG CRIPTO DPPA2 TLE7 CDX4 NLRP7 KLRG2 HYAL4 ZNF676 SPSB2 TRIM75 CFAP95 TET1 SERPINB9 ZNF492 ZNF716 MYBL2 C19orf85 NLRP2 LIN28A USP28 WNT8A MAD2L2
PRR23B TRIML2 SHPK ATAD3B TERF1 CDC25A ZSCAN2 ZSCAN10 DCAF4 POU5F1B DND1 WDHD1 TEAD4 GDF3 POU5F1 ZFP57 HUS1 KLF18 MSH2 OOEP NODAL ZFP42 ZNF723 ZNF534 MSH6
KHDC1L L1TD1 ZNF729 KLF17 ZNF157 ORC1 DPPA5 DPPA3 DPPA4 DNMT3L VSIG10 ARID3B TMSB15B FOXH1 IGF2BP1 PHC1 ARGFX UTF1 TRIM71 ZNF600 VENTX TRIM60 NANOGP8 ZNF878 HES3
LIN28B SEPHS1 JARID2 ZNF398 TNFRSF8 NANOGNB TPRX1 PIF1 ZIC3 MRS2 NOP2 USP44 GJA10 SLC7A3 VRTN FBXO36 DNMT3B PRDM14 FRAT2 GBX2 HOXB1 ZYG11A SP8 HESX1 ZNF296

Gene set: GPR1-AS
